# Threonine biosynthesis

Organism: Mus musculus
Source: PANTHER Pathway, Enrichment Map gene sets
Note: members projected from human orthologs

Genes (1):
Thnsl1

Identifier: P02781
